Organism: Mus musculus
Source: miEAA, miRTarBase mature

microRNAs (14):
mmu-miR-139-5p, mmu-miR-3106-5p, mmu-miR-369-3p, mmu-miR-34b-5p, mmu-miR-466c-3p, mmu-miR-3077-3p, mmu-miR-24-3p, mmu-miR-466b-3p, mmu-miR-466p-3p, mmu-miR-743b-3p, mmu-miR-546, mmu-miR-743a-3p, mmu-miR-374b-5p, mmu-miR-122-5p

microRNA set: Sfxn4
